# prostanoid metabolic process

Organism: Mus musculus
Source: Gene Ontology annotations
Aspect: biological process
Evidence codes: IEA electronic annotation; ISO sequence orthology; ISS sequence or structural similarity

The chemical reactions and pathways involving prostanoids, any compound based on or derived from the prostanoate structure.

Genes annotated directly (1):
- Mgst3 (microsomal glutathione S-transferase 3): involved in, ISS; IEA; ISO

Further genes annotated to more specific terms (54):
Ces2b Ces2c Akr1c12 Akr1c14 Gstp3 Ces2h Ptgr1 Cthrc1 Cd74 Pla2g10 Hpgd Ptgs2 Pla2g4f Akr1cl Ptgr2 Tnfrsf1a Akr1c20 Ces2a Gstm1 Gsta1 Comt Acox1 Prxl2b Ptgs1 Sco1
Daglb Pnpla8 Ptges2 Akr1c18 Ptgds Atp6v1b1 Akr1c19 Pla2g4a Ces2g Akr1c13 Akr1c6 Sigmar1 Ptges Sphk1 Gstp1 Mif Ptges3 Pdpn Hpgds Ptges3l Cyp2s1 Ptgis Tbxas1 Akr1c21 Ces2f
Gstp2 Akr1b1 Ces2e Akr1b7

Identifier: GO:0006692
Synonyms: prostanoid metabolism
Parent terms: is a icosanoid metabolic process; is a unsaturated fatty acid metabolic process
Child terms with annotated genes: prostaglandin metabolic process (54); prostanoid biosynthetic process (22)
